Gene list: PMC8650232-12865 2021 464 MOESM6 ESM.xlsx-Up KEGG Pathway iden-Unnamed 7
Species: Homo sapiens
Database: Enrichr library Rummagene signatures
Study: PMC8650232
Set type: gene sets mined from supplementary tables of open-access papers
Resource: https://rummagene.com/

Labelled up (19):
- GLYCTK (glycerate kinase)
- QPRT (quinolinate phosphoribosyltransferase)
- CHST4 (carbohydrate sulfotransferase 4)
- AVPR1A (arginine vasopressin receptor 1A)
- HSD17B8 (hydroxysteroid 17-beta dehydrogenase 8)
- PPOX (protoporphyrinogen oxidase)
- FGB (fibrinogen beta chain)
- GSTM2 (glutathione S-transferase mu 2)
- SEPTIN1 (septin 1)
- ATG16L2 (autophagy related 16 like 2)
- KCNQ4 (potassium voltage-gated channel subfamily Q member 4)
- PTPN6 (protein tyrosine phosphatase non-receptor type 6)
- SERPINF1 (serpin family F member 1)
- THOC6 (THO complex subunit 6)
- NTRK3 (neurotrophic receptor tyrosine kinase 3)
- ASIC1 (acid sensing ion channel subunit 1)
- LTB (lymphotoxin beta)
- FXYD2 (FXYD domain containing ion transport regulator 2)
- CD14 (CD14 molecule)
